Morphogenetic furrow, Eye
Drosophila melanogaster, singleCellBase

Papers: Identification of genomic enhancers through spatial integration of single-cell transcriptomics and epigenomics
Tissue: Eye

Markers, PMID 32431014 (4):
- CG34244 (uncharacterized protein)
- dpp (decapentaplegic)
- mdu (meduse)
- Pde8 (Phosphodiesterase 8)
